# Metaphyseal Anadysplasia 1

Organism: Homo sapiens
Source: Rat Genome Database disease ontology annotations
Evidence codes: IAGP association of genotype and phenotype

Genes annotated directly (1):
- MMP13 (matrix metallopeptidase 13): IAGP from ClinVar; IAGP from ClinVar PMID:19615667; IAGP from ClinVar PMID:24781753

Identifier: DOID:9000616
Synonyms: MANDP1
Parent terms: is a Metaphyseal Anadysplasia
